Single cell expression cluster 110: Mural cells - ECM organization
Homo sapiens, Human Protein Atlas

Genes (120):
NR2F2 OR6Y1 TIMP3 NT5DC2 RGS5 C20orf202 GGT5 LAMB2 ADRA1D ECRG4 TBX4 SCN4B TIMP4 CCL19 DLC1 STXBP4 EMC2 EDNRA AGTR1 FHOD1 GPR176 TRPC6 FAM162B LHFPL6 TMEM74B
C1QTNF1 NEURL1B CCL26 SLC6A9 COL4A1 HEYL KCNJ8 MATN3 GJC1 GUCY1B1 VPS13D HIC1 HRC CNR1 INPP4B FOXF2 THAP3 ADCY3 ARHGEF17 BGN CLMN ZNF799 OR6C75 PLEKHH3 LYRM9
WNT6 ARHGAP10 RBPMS PDE5A UBA2 ADGRA2 PCDHA9 COL4A2 GPR161 EPS8 KLHL23 PABPC5 GUCY1A1 INAFM1 SPRY2 FOXL1 FGF4 ZFP92 OAF DTX3 GUCY1A2 TNS2 KCNK17 REM1 ADRA2B
CACNA1H RERG EHD2 PDGFRB ROCK2 MAP1B ENSG00000268434 FXYD6 DCBLD1 ZFTA CCDC102B COL18A1 PRKG1 OR4P4 EGFLAM TBX2 STEAP4 NOTCH3 COL5A3 LZTS1 ANGPT4 NBEAL1 SMARCD3 TRIB2 ARHGAP42
CALHM5 ARHGAP1 ENSG00000285625 GNRH2 IGFBP7 CYP7B1 CYGB HIGD1B LRCH2 SEPTIN7 EBF2 LGI4 PELO COX4I2 KLHL36 FOXS1 ANO1 ABCC9 EFHD1 MYO1B
